Set: negative regulation of protein phosphorylation
Species: Homo sapiens
Database: Harmonizome dataset GO Biological Process Annotations 2025
Description: Any process that stops, prevents or reduces the rate of addition of phosphate groups to amino acids within a protein. (Gene Ontology, GO_0001933)
Link: http://amigo.geneontology.org/amigo/term/GO:0001933
Set type: biological process
Association: gene-biological process associations from curated gene annotations
Measurement: association by literature curation

Genes (84):
- ADIPOQ (adiponectin, C1Q and collagen domain containing)
- AKT1S1 (AKT1 substrate 1)
- ATG14 (autophagy related 14)
- C9orf72 (C9orf72-SMCR8 complex subunit)
- CACTIN (cactin, spliceosome C complex subunit)
- CADM4 (cell adhesion molecule 4)
- CDK5RAP3 (CDK5 regulatory subunit associated protein 3)
- CEACAM1 (CEA cell adhesion molecule 1)
- CEP43 (centrosomal protein 43)
- CEP85 (centrosomal protein 85)
- CHORDC1 (cysteine and histidine rich domain containing 1)
- CIB1 (calcium and integrin binding 1)
- CNKSR3 (CNKSR family member 3)
- CORO1C (coronin 1C)
- DBNDD2 (dysbindin domain containing 2)
- DEPTOR (DEP domain containing MTOR interacting protein)
- DGKQ (diacylglycerol kinase theta)
- DMTN (dematin actin binding protein)
- DNAJA3 (DnaJ heat shock protein family (Hsp40) member A3)
- DNAJC10 (DnaJ heat shock protein family (Hsp40) member C10)
- DNAJC3 (DnaJ heat shock protein family (Hsp40) member C3)
- DUSP19 (dual specificity phosphatase 19)
- EIF4G1 (eukaryotic translation initiation factor 4 gamma 1)
- EPHA1 (EPH receptor A1)
- ERRFI1 (ERBB receptor feedback inhibitor 1)
- FBLN1 (fibulin 1)
- FKBP8 (FKBP prolyl isomerase 8)
- GNAQ (G protein subunit alpha q)
- GSKIP (GSK3B interacting protein)
- GSTP1 (glutathione S-transferase pi 1)
- HSPB1 (heat shock protein family B (small) member 1)
- IBTK (inhibitor of Bruton tyrosine kinase)
- IFT54 (intraflagellar transport 54)
- IGFBP3 (insulin like growth factor binding protein 3)
- INPP5K (inositol polyphosphate-5-phosphatase K)
- INSM1 (INSM transcriptional repressor 1)
- ITGB1BP1 (integrin subunit beta 1 binding protein 1)
- KLHL31 (kelch like family member 31)
- LYN (LYN proto-oncogene, Src family tyrosine kinase)
- MEN1 (menin 1)
- MVP (major vault protein)
- NIBAN1 (niban apoptosis regulator 1)
- NLRP2B (NLR family pyrin domain containing 2B)
- NT5DC2 (5'-nucleotidase domain containing 2)
- PAQR3 (progestin and adipoQ receptor family member 3)
- PARD3 (par-3 family cell polarity regulator)
- PARK7 (Parkinsonism associated deglycase)
- PKN2 (protein kinase N2)
- PPIA (peptidylprolyl isomerase A)
- PPM1E (protein phosphatase, Mg2+/Mn2+ dependent 1E)
- PPP1R15B (protein phosphatase 1 regulatory subunit 15B)
- PRKAG2 (protein kinase AMP-activated non-catalytic subunit gamma 2)
- PRKDC (protein kinase, DNA-activated, catalytic subunit)
- PRKRIP1 (PRKR interacting protein 1)
- PRR5L (proline rich 5 like)
- PTEN (phosphatase and tensin homolog)
- PTPN13 (protein tyrosine phosphatase non-receptor type 13)
- PTPRC (protein tyrosine phosphatase receptor type C)
- RACK1 (receptor for activated C kinase 1)
- RASSF2 (Ras association domain family member 2)
- RB1 (RB transcriptional corepressor 1)
- REXO2 (RNA exonuclease 2)
- RTRAF (RNA transcription, translation and transport factor)
- SAMSN1 (SAM domain, SH3 domain and nuclear localization signals 1)
- SFRP1 (secreted frizzled related protein 1)
- SFRP2 (secreted frizzled related protein 2)
- SIRT2 (sirtuin 2)
- SLIT2 (slit guidance ligand 2)
- SMOX (spermine oxidase)
- SNCA (synuclein alpha)
- TAF7 (TATA-box binding protein associated factor 7)
- TARBP2 (TARBP2 subunit of RISC loading complex)
- TARDBP (TAR DNA binding protein)
- TERF2IP (TERF2 interacting protein)
- THY1 (Thy-1 cell surface antigen)
- TRIB1 (tribbles pseudokinase 1)
- TRIB2 (tribbles pseudokinase 2)
- TRIB3 (tribbles pseudokinase 3)
- TRIM27 (tripartite motif containing 27)
- TSC2 (TSC complex subunit 2)
- WARS1 (tryptophanyl-tRNA synthetase 1)
- YWHAG (tyrosine 3-monooxygenase/tryptophan 5-monooxygenase activation protein gamma)
- ZBED3 (zinc finger BED-type containing 3)
- ZC3H12A (zinc finger CCCH-type containing 12A)
